Organism: Schizosaccharomyces pombe
Source: PomBase single-locus phenotype annotations

Genes whose perturbation gives this phenotype (9):
- dlp1 (decaprenyl diphosphate synthase subunit 2 Dlp1): dlp1delta (deletion, Substance quantification) PMID:14519123; dlp1delta (deletion, Substance quantification) PMID:24911838
- dps1 (decaprenyl diphosphate synthase subunit Dps1): dps1delta (deletion, Enzyme assay data) PMID:9133618; dps1delta (deletion, Substance quantification) PMID:16262699
- ppt1 (para-hydroxybenzoate--polyprenyltransferase Ppt1): ppt1delta (deletion, Chromatography) PMID:11092853; ppt1delta (deletion, Substance quantification) PMID:24911838
- coq7 (ubiquinone biosynthesis protein Coq7): coq7delta (deletion, Substance quantification) PMID:18808426; coq7delta (deletion, Substance quantification) PMID:24911838
- coq3 (hexaprenyldihydroxybenzoate methyltransferase Coq3): coq3delta (deletion, Substance quantification) PMID:24911838
- coq4 (ubiquinone biosynthesis protein Coq4): coq4delta (deletion, Substance quantification) PMID:24911838
- coq8 (protein kinase COQ8): coq8delta (deletion, Chromatography) PMID:14695938; coq8delta (deletion, Substance quantification) PMID:24911838; coq8delta (deletion, Substance quantification) PMID:19120452
- coq5 (C-methytransferase): coq5delta (deletion, Substance quantification) PMID:24911838
- coq6 (monooxygenase Coq6): coq6delta (deletion, Substance quantification) PMID:24911838

Phenotype: coenzyme Q10 absent from cell
A cell phenotype observed in the vegetative growth phase of the life cycle in which the amount of coenzyme Q10 measured in a cell is too low to detect.
Identifier: FYPO:0001712
Synonyms: coenzyme Q10 absent from cell during vegetative growth; ubiquinone 10 absent from cell; UQ-10 absent from cell
Parent terms: is a substance absent from cell during vegetative growth; is a decreased cellular coenzyme Q10 level
